Organism: Homo sapiens
Source: ChEA3 tissue library, colon
Content: genes co-expressed with the factor in samples of this tissue

Co-expressed genes (300):
DPPA4, GMFB, RPL21P75, CADM1, KCNJ3, BTN3A2, KCNJ2, EIF4HP1, EMX2, DAW1, CPEB1, GCM1, MLLT3, FGF23, MARCHF6, KLLN, NPM1P27, RP1-4G17.5, ABC7-42418200C9.1, GSG1L, RP11-1275J23.3, AC016739.2, AC127070.1, PRR13P5, SRGAP2B,
AXL, AC068657.2, HMGB3P9, PLEKHA3, RP4-559A3.7, EEF1A1P5, TFAP2C, SLITRK2, NUDT4B, NUDT4P2, RP11-731D1.1, KBTBD6, NCALD, EBF1, PAPPA2, OR4K8P, MTRNR2L4, GPM6A, OR1C1, RNF152P1, CTAGE3P, RP11-64B16.2, RP11-1J11.1, KRT18P13, AC026271.5,
OR13C7, CT55, MAPK9, APOOL, CCDC89, PPP1R12BP2, USP17L5, L34079.2, AC005943.2, CELF4, KMT5AP1, KRT8P3, RP11-616M17.1, H4C13, USP17L27, USP17L28, USP17L29, USP17L30, RP11-546B8.3, RP11-452D12.1, RP11-84C10.1, SAMD3, MIA3, DNAJB5P1, AC073610.5,
RREB1, JADE1, GOLGB1, H2AC8, HNRNPH1P3, NUTM2HP, AC097721.1, MYO3A, PRSS48, ELOA3BP, OR52W1, UPF3AP2, H4C4, AC026348.1, RP11-293F5.8, PKNOX2, RP11-475C16.1, TCEA3, BAG4, H3C3, RP1-28C20.1, ZFP91-CNTF, NDUFA5P11, AC084219.2, ARSDP1,
DOCK7, TLN2, FAM133CP, RP11-191A15.1, NANS, RPL14P1, CTD-2528L19.4, RP11-342A23.1, GOLIM4, RAB12, OR2A3P, DDX10P2, AIMP1P1, ANKHD1, HNRNPA3P6, AKAP9, BROX, GOLGA4, RP6-149D17.1, RPL7AP8, TCEA1P2, AL358113.1, RP11-296O14.2, MTRNR2L12, CTD-2146O16.1,
YWHABP2, TPM3P6, IRF2BPL, RP11-578F21.4, RP11-108A14.2, ZNF414, RP11-631M6.2, NEUROD1, FAM133DP, RPSAP36, KRT19P1, TRIM42, GJD3, LRRFIP2, NABP1, RPS6KA6, SBF1P1, TUT7, AC003045.1, RAB5CP2, RP11-665C14.1, CRACR2A, LRRC69, AC002486.2, SLC25A39P1,
EEA1, HAUS1P3, ARHGEF38, FAM204BP, SYTL2, RP1-179P9.3, RP11-71B7.1, OR5AK1P, CNNM2, OR8U1, OR7E128P, SPON1, RAF1P1, SPINK9, CHD7, IFNNP, RP11-195E2.1, AP000275.65, RP11-379P1.4, EXPH5, CTD-2336O2.2, PCMTD1P7, PCLO, BOD1L1, RP3-406A7.5,
ACOT13, FMN1, PCNT, CFAP126, ENPP7P6, MKRN5P, CEACAMP4, TRAPPC2P3, RP11-15H7.2, FKBP9P1, RBM17P4, HMGB1P41, MYO5C, HEPACAM, LCE3C, ARFGEF3, OR13C6P, RP11-274B21.1, GALNT5, RP11-667K14.8, OR5BC1P, RP11-361A23.3, GAPDHP54, NDUFS5P1, MCTP2,
PHB1P12, FOXP1, OR13D3P, MRM3P1, CDYL, RP13-39P12.2, FNBP1L, CCNL2P1, RP11-181D18.4, SKA2P1, THAP5P1, RP11-397J20.1, RP11-366M4.1, TPM3P7, PTCD2P1, RP11-72M10.5, FHAD1, SDHAP2, MTCO3P28, AC004062.2, BCL11A, CTD-2007F2.1, CTA-246H3.11, RP11-193I22.2, CHMP4BP1,
SMARCA2, OR51G1, CTC-512J12.6, AC023283.1, RP11-574F21.3, LRRCC1, LETM1, PLCH1, AC000374.1, OR4P4, ANKRD17, CTD-2560C21.1, MAP7, CHCHD3P1, HTR1DP1, SPTBN1, RPL22P11, RPL36A-HNRNPH2, MTRNR2L1, SNX18P8, FBXW7, OR2T35, ZSCAN23, BPTF, RP11-438J1.1,
RPL5P3, UNC13B, FNTAP2, SLC25A48, MZT1P1, LPAR4, AC009491.1, IFNK, OR14A16, OSTCP8, MYB, PRRG3, AC083899.1, ANKRD26P4, TPMTP3, CFTR, BDP1, RP11-262M14.2, PLCE1, PCMTD1P2, LRRC37A4P, CKS1BP6, CCNJP2, SNX18P13, RP11-332O19.2,
CH17-472G23.4, MUC5B, SETD2, RP11-54I5.1, NEDD4L, SAMM50P1, OR10S1, NCOR1, GCC2, RPS3AP5, TACC2, CLINT1, RP4-620F22.3, ARX, RP11-32B5.1, RP11-386I14.3, TMBIM7P, SMC6, KIF13A, EMCN, NSFP1, SNX29P1, TCHHL1, SMARCE1P1, CCT8P1

Transcription factor: ZNF302 (zinc finger protein 302)
